Relations of Homo sapiens FOXC1 in curated interaction databases, through Pathway Commons

FOXC1 interacts with A2M (BioGRID) [PMID 34551306]; ADNP (BioGRID) [PMID 34551306]; AHCY (BioGRID) [PMID 34551306]; AIM2 (IntAct/BioGRID) [PMID 25665578]; AIP (BioGRID) [PMID 34551306]; ANP32E (BioGRID) [PMID 34551306]; ANXA6 (BioGRID) [PMID 34551306]; APEX1 (BioGRID) [PMID 34079125, 34551306]; ARF3 (BioGRID) [PMID 34551306]; ARID1A (BioGRID) [PMID 34551306]; ARID3A (BioGRID) [PMID 34551306]; BAG1 (BioGRID) [PMID 33961781]; BAG2 (BioGRID) [PMID 33961781]; BCOR (IntAct/BioGRID) [PMID 27505670]; BUB3 (BioGRID) [PMID 34551306]; C1QBP (IntAct) [PMID 18676636]; C4A (BioGRID) [PMID 34551306]; C5orf24 (IntAct/BioGRID) [PMID 25609649]; CALM1 (BioGRID) [PMID 34551306]; CALM2 (BioGRID) [PMID 34551306]; CALM3 (BioGRID) [PMID 34551306]; CAPG (BioGRID) [PMID 34551306]; CASP1 (BioGRID) [PMID 34551306]; CBFB (BioGRID) [PMID 34551306]; CCAR2 (BioGRID) [PMID 32152128].
FOXC1 interacts with CCDC8 (BioGRID) [PMID 24711643]; CEBPA (BioGRID) [PMID 34551306]; CEBPE (BioGRID) [PMID 34551306]; CHD4 (BioGRID) [PMID 34551306]; CIC (BioGRID) [PMID 29844126]; COIL (BioGRID) [PMID 34079125]; CREB1 (IntAct/BioGRID) [PMID 25609649]; CTBP1 (BioGRID) [PMID 34551306]; DACH1 (BioGRID) [PMID 25609649]; DDX17 (BioGRID) [PMID 34551306]; DDX23 (BioGRID) [PMID 34551306]; DDX39A (IntAct/BioGRID) [PMID 25609649]; DEK (BioGRID) [PMID 34551306]; DHX15 (BioGRID) [PMID 34551306]; DHX9 (BioGRID) [PMID 34551306]; DLX5 (IntAct/BioGRID) [PMID 25609649]; DOT1L (BioGRID) [PMID 35850772]; EGLN3 (IntAct/BioGRID) [PMID 26972000]; ELAVL1 (BioGRID) [PMID 19322201, 34551306]; ELF1 (BioGRID) [PMID 34551306]; EN1 (IntAct/BioGRID) [PMID 35140242]; EP300 (BioGRID) [PMID 34551306]; ETV6 (BioGRID) [PMID 34551306]; EWSR1 (BioGRID) [PMID 34551306]; FBL (BioGRID) [PMID 34551306].
FOXC1 interacts with FBXW11 (BioGRID) [PMID 25515538]; FEV (IntAct/BioGRID) [PMID 35140242]; FKBP15 (BioGRID) [PMID 34551306]; FLNA (IntAct) [PMID 15684392]; FOXC2 (IntAct/BioGRID) [PMID 25609649]; FOXD4 (IntAct/BioGRID) [PMID 25609649]; FOXI1 (IntAct/BioGRID) [PMID 35140242]; FOXJ2 (IntAct/BioGRID) [PMID 25609649]; FOXL1 (IntAct/BioGRID) [PMID 35140242]; FOXS1 (IntAct/BioGRID) [PMID 25609649]; FUBP1 (BioGRID) [PMID 34551306]; GATA2 (IntAct/BioGRID) [PMID 35140242]; GATA3 (IntAct/BioGRID) [PMID 35140242]; GATAD2B (IntAct/BioGRID) [PMID 25609649, 34551306]; GBE1 (BioGRID) [PMID 34551306]; GSN (BioGRID) [PMID 34551306]; GSTP1 (BioGRID) [PMID 34551306]; GTF2I (BioGRID) [PMID 34551306]; H2BC10 (IntAct/BioGRID) [PMID 25281560, 34079125]; H2BC4 (IntAct/BioGRID) [PMID 25281560, 34079125]; H2BC6 (IntAct/BioGRID) [PMID 25281560, 34079125]; H2BC7 (IntAct/BioGRID) [PMID 25281560, 34079125]; H2BC8 (IntAct/BioGRID) [PMID 25281560, 34079125]; H3-3A (BioGRID) [PMID 36089195]; H3-3B (BioGRID) [PMID 36089195].
FOXC1 interacts with H3C1 (BioGRID) [PMID 36089195]; H3C10 (BioGRID) [PMID 36089195]; H3C11 (BioGRID) [PMID 36089195]; H3C12 (BioGRID) [PMID 36089195]; H3C2 (BioGRID) [PMID 36089195]; H3C3 (BioGRID) [PMID 36089195]; H3C4 (BioGRID) [PMID 36089195]; H3C6 (BioGRID) [PMID 36089195]; H3C7 (BioGRID) [PMID 36089195]; H3C8 (BioGRID) [PMID 36089195]; H4C1 (BioGRID) [PMID 30804502]; H4C11 (BioGRID) [PMID 30804502]; H4C12 (BioGRID) [PMID 30804502]; H4C13 (BioGRID) [PMID 30804502]; H4C14 (BioGRID) [PMID 30804502]; H4C15 (BioGRID) [PMID 30804502]; H4C16 (BioGRID) [PMID 30804502]; H4C2 (BioGRID) [PMID 30804502]; H4C3 (BioGRID) [PMID 30804502]; H4C4 (BioGRID) [PMID 30804502]; H4C5 (BioGRID) [PMID 30804502]; H4C6 (BioGRID) [PMID 30804502]; H4C8 (BioGRID) [PMID 30804502]; H4C9 (BioGRID) [PMID 30804502]; HDGF (BioGRID) [PMID 34551306].
FOXC1 interacts with HMG20A (BioGRID) [PMID 34551306]; HMGB1 (BioGRID/HPRD) [PMID 11748221, 34551306]; HMGB2 (BioGRID) [PMID 34551306]; HNF1B (IntAct/BioGRID) [PMID 35140242]; HNF4A (IntAct/BioGRID) [PMID 35140242]; HNRNPA0 (BioGRID) [PMID 34551306]; HNRNPA1 (BioGRID) [PMID 34551306]; HNRNPH3 (BioGRID) [PMID 34551306]; HNRNPL (BioGRID) [PMID 34551306]; HNRNPM (BioGRID) [PMID 34551306]; HNRNPR (BioGRID) [PMID 34551306]; HNRNPUL1 (BioGRID) [PMID 34551306]; HNRNPUL2 (BioGRID) [PMID 34551306]; HOXA10 (BioGRID) [PMID 34551306]; HOXB9 (IntAct/BioGRID) [PMID 25609649]; HOXC13 (IntAct/BioGRID) [PMID 25609649]; HOXD13 (IntAct/BioGRID) [PMID 25609649]; HSPA2 (BioGRID) [PMID 33961781]; HSPA8 (IntAct/BioGRID) [PMID 28514442, 33961781]; HSPBP1 (IntAct/BioGRID) [PMID 28514442]; IKZF1 (BioGRID) [PMID 34551306]; ILF3 (BioGRID) [PMID 34551306]; IRF2BP2 (BioGRID) [PMID 34551306]; KDM1A (BioGRID) [PMID 34551306]; KHSRP (BioGRID) [PMID 34551306].
FOXC1 interacts with KLF16 (IntAct/BioGRID) [PMID 35140242]; LDB1 (IntAct/BioGRID) [PMID 25609649]; LIG3 (BioGRID) [PMID 34551306]; LMNB1 (BioGRID) [PMID 34551306]; LUC7L2 (BioGRID) [PMID 34551306]; MACROH2A1 (BioGRID) [PMID 34551306]; MAPK14 (BioGRID) [PMID 34709743]; MATR3 (BioGRID) [PMID 34551306]; MAX (BioGRID) [PMID 34551306]; MCM2 (BioGRID) [PMID 34551306]; MCM3 (BioGRID) [PMID 34551306]; MCM5 (BioGRID) [PMID 34551306]; MCM6 (BioGRID) [PMID 34551306]; MCM7 (BioGRID) [PMID 34551306]; MECP2 (IntAct/BioGRID) [PMID 25609649]; MEIS1 (IntAct/BioGRID) [PMID 25609649]; MEN1 (BioGRID) [PMID 35850772]; METTL6 (IntAct/BioGRID) [PMID 26186194, 28514442, 33961781]; MKRN2 (BioGRID) [PMID 32460013]; MSH6 (BioGRID) [PMID 34551306]; MTA2 (BioGRID) [PMID 34551306]; NAGK (BioGRID) [PMID 33961781]; NCOR1 (BioGRID) [PMID 34551306]; NDUFA11 (IntAct/BioGRID) [PMID 25609649]; NELFE (BioGRID) [PMID 34551306].
FOXC1 interacts with NFIA (IntAct/BioGRID) [PMID 35140242]; NFIB (IntAct/BioGRID) [PMID 35140242]; NFIC (IntAct/BioGRID) [PMID 25609649, 35140242]; NFIX (IntAct/BioGRID) [PMID 25609649, 35140242]; NHERF1 (BioGRID) [PMID 33961781]; NHERF2 (BioGRID) [PMID 33961781]; NONO (BioGRID) [PMID 34551306]; NUDT21 (BioGRID) [PMID 34551306]; NUMA1 (BioGRID) [PMID 34551306]; PARP1 (BioGRID) [PMID 34079125]; PAX6 (IntAct/BioGRID) [PMID 35140242]; PAX7 (IntAct/BioGRID) [PMID 35140242]; PAX9 (IntAct/BioGRID) [PMID 35140242]; PBX1 (IntAct/BioGRID) [PMID 15684392, 25609649]; PBX2 (IntAct/BioGRID) [PMID 25609649]; PEBP1 (BioGRID) [PMID 34551306]; PGD (BioGRID) [PMID 34551306]; PITX2 (IntAct) [PMID 16449236]; PLEKHA4 (BioGRID) [PMID 31091453]; POU2F1 (IntAct/BioGRID) [PMID 25609649]; PPP2CB (IntAct/BioGRID) [PMID 26186194, 27880917]; PPP2R1A (IntAct/BioGRID) [PMID 26496610, 33961781]; PPP2R2A (IntAct/BioGRID) [PMID 26496610, 28330616]; PPP2R2D (IntAct/BioGRID) [PMID 28330616, 28514442, 33961781]; PRKCD (BioGRID) [PMID 34551306].
FOXC1 interacts with PRKDC (BioGRID) [PMID 34551306]; PRMT1 (BioGRID) [PMID 34551306]; PRMT6 (BioGRID) [PMID 26186194]; PRPF19 (BioGRID) [PMID 34551306]; PRPF8 (BioGRID) [PMID 34551306]; PSPC1 (BioGRID) [PMID 34551306]; PYHIN1 (IntAct/BioGRID) [PMID 25665578]; RAB7A (BioGRID) [PMID 34551306]; RALY (BioGRID) [PMID 34551306]; RBBP7 (BioGRID) [PMID 34551306]; RBM39 (BioGRID) [PMID 34551306]; RBMX (BioGRID) [PMID 34551306]; RC3H2 (BioGRID) [PMID 30209976]; RCC2 (BioGRID) [PMID 34551306]; RECQL (IntAct/BioGRID) [PMID 25609649, 34551306]; RNF20 (BioGRID) [PMID 34551306]; RNF40 (BioGRID) [PMID 34551306]; RPA1 (BioGRID) [PMID 34551306]; RTCB (BioGRID) [PMID 34551306]; RUNX1 (BioGRID) [PMID 34551306]; S100A2 (BioGRID) [PMID 33961781]; SALL1 (IntAct/BioGRID) [PMID 25609649]; SATB1 (IntAct/BioGRID) [PMID 25609649]; SATB2 (IntAct/BioGRID) [PMID 25609649]; SEC16A (BioGRID) [PMID 34551306].
FOXC1 interacts with SF3A3 (BioGRID) [PMID 34551306]; SFPQ (BioGRID) [PMID 34551306]; SMARCA1 (IntAct/BioGRID) [PMID 25609649]; SMARCA2 (BioGRID) [PMID 34551306]; SMARCA4 (BioGRID) [PMID 34551306]; SMARCA5 (IntAct/BioGRID) [PMID 25609649, 34551306]; SMARCC2 (BioGRID) [PMID 34551306]; SMARCD2 (BioGRID) [PMID 34551306]; SMARCE1 (BioGRID) [PMID 34551306]; SMC1A (BioGRID) [PMID 34551306]; SMC3 (BioGRID) [PMID 34551306]; SMCHD1 (BioGRID) [PMID 34551306]; SNRNP200 (BioGRID) [PMID 34551306]; SNRNP40 (BioGRID) [PMID 34551306]; SNRNP70 (BioGRID) [PMID 34551306]; SNX3 (BioGRID) [PMID 34551306]; SOX15 (IntAct/BioGRID) [PMID 35140242]; SOX17 (IntAct/BioGRID) [PMID 35140242]; SOX2 (IntAct/BioGRID) [PMID 23667531, 28794006, 35140242]; SOX5 (IntAct/BioGRID) [PMID 35140242]; SOX6 (IntAct/BioGRID) [PMID 35140242]; SP100 (BioGRID) [PMID 31753913]; SP7 (IntAct/BioGRID) [PMID 35140242]; SPI1 (BioGRID) [PMID 34551306]; SRSF1 (IntAct/BioGRID) [PMID 19116412, 34551306].
FOXC1 interacts with SRSF7 (BioGRID) [PMID 34551306]; SSB (BioGRID) [PMID 34551306]; SSRP1 (BioGRID) [PMID 34551306]; STAT3 (BioGRID) [PMID 34551306]; SUB1 (BioGRID) [PMID 34551306]; SUPT16H (BioGRID) [PMID 34551306]; TALDO1 (BioGRID) [PMID 34551306]; TARDBP (BioGRID) [PMID 34551306]; TBL1XR1 (BioGRID) [PMID 34551306]; TBXT (IntAct/BioGRID) [PMID 35140242]; TEAD1 (IntAct/BioGRID) [PMID 35140242]; TERF2IP (BioGRID) [PMID 34079125]; TFCP2 (IntAct/BioGRID) [PMID 25609649, 29091762]; TKT (BioGRID) [PMID 34551306]; TLE3 (BioGRID) [PMID 34551306]; TLK2 (IntAct) [PMID 33323470]; TLX1 (IntAct/BioGRID) [PMID 35140242]; TLX3 (IntAct/BioGRID) [PMID 35140242]; TMPO (BioGRID) [PMID 34551306]; TOP2B (BioGRID) [PMID 34551306]; TP53 (IntAct/BioGRID) [PMID 25609649]; TPM3 (BioGRID) [PMID 34551306]; TPR (BioGRID) [PMID 34551306]; TUBB4B (BioGRID) [PMID 34551306]; UBP1 (IntAct/BioGRID) [PMID 25609649].
FOXC1 interacts with USP7 (BioGRID) [PMID 34551306]; VARS1 (IntAct/BioGRID) [PMID 25609649]; WDR1 (BioGRID) [PMID 34551306]; YAP1 (BioGRID) [PMID 29091762].